Organism: Homo sapiens
Source: Harmonizome dataset Sanger Dependency Map Cancer Cell Line Proteomics
Set type: cell line
Association: gene-cell line associations by differential expression of genes across cell lines
Measurement: protein expression by mass spectrometry

Higher abundance (97):
- POLD1 (DNA polymerase delta 1, catalytic subunit)
- STAM (signal transducing adaptor molecule)
- PRADC1 (protease associated domain containing 1)
- FLAD1 (flavin adenine dinucleotide synthetase 1)
- BLVRA (biliverdin reductase A)
- HGS (hepatocyte growth factor-regulated tyrosine kinase substrate)
- DDR1 (discoidin domain receptor tyrosine kinase 1)
- LACTB2 (lactamase beta 2)
- PGM5 (phosphoglucomutase 5)
- CKS1B (CDC28 protein kinase regulatory subunit 1B)
- RNA5SP229 (RNA, 5S ribosomal pseudogene 229)
- GALE (UDP-galactose-4-epimerase)
- DLD (dihydrolipoamide dehydrogenase)
- TXNL1 (thioredoxin like 1)
- VPS16 (VPS16 core subunit of CORVET and HOPS complexes)
- NOL3 (nucleolar protein 3)
- BLVRB (biliverdin reductase B)
- MET (MET proto-oncogene, receptor tyrosine kinase)
- AASDHPPT (aminoadipate-semialdehyde dehydrogenase-phosphopantetheinyl transferase)
- PDCD6 (programmed cell death 6)
- ACOX1 (acyl-CoA oxidase 1)
- TPD52 (tumor protein D52)
- CAND1 (cullin associated and neddylation dissociated 1)
- SLK (STE20 like kinase)
- MEPCE (methylphosphate capping enzyme)
- VPS4B (vacuolar protein sorting 4 homolog B)
- ACAT1 (acetyl-CoA acetyltransferase 1)
- S100A13 (S100 calcium binding protein A13)
- LMCD1 (LIM and cysteine rich domains 1)
- MAP7D3 (MAP7 domain containing 3)
- UBQLN1 (ubiquilin 1)
- HYOU1 (hypoxia up-regulated 1)
- ARFGAP1 (ARF GTPase activating protein 1)
- ITGA2 (integrin subunit alpha 2)
- KIDINS220 (kinase D interacting substrate 220)
- FASN (fatty acid synthase)
- S100A6 (S100 calcium binding protein A6)
- PGM2 (phosphoglucomutase 2)
- HMBS (hydroxymethylbilane synthase)
- SLC12A7 (solute carrier family 12 member 7)
- DEPDC1B (DEP domain containing 1B)
- COPG1 (coat protein complex I subunit gamma 1)
- MAP7 (microtubule associated protein 7)
- PSMB5 (proteasome 20S subunit beta 5)
- CASP4 (caspase 4)
- TACC2 (transforming acidic coiled-coil containing protein 2)
- ACO1 (aconitase 1)
- PGM1 (phosphoglucomutase 1)
- NPLOC4 (NPL4 homolog, ubiquitin recognition factor)
- GFPT1 (glutamine--fructose-6-phosphate transaminase 1)
- IDE (insulin degrading enzyme)
- NAMPT (nicotinamide phosphoribosyltransferase)
- FN3KRP (fructosamine 3 kinase related protein)
- LIMCH1 (LIM and calponin homology domains 1)
- DECR1 (2,4-dienoyl-CoA reductase 1)
- PTCD1 (pentatricopeptide repeat domain 1)
- ARCN1 (archain 1 coat protein complex I subunit delta)
- TES (testin LIM domain protein)
- ZGPAT (zinc finger CCCH-type and G-patch domain containing)
- IL18 (interleukin 18)
- MTR (5-methyltetrahydrofolate-homocysteine methyltransferase)
- BET1 (Bet1 golgi vesicular membrane trafficking protein)
- RAB27B (RAB27B, member RAS oncogene family)
- ADI1 (acireductone dioxygenase 1)
- IMPA1 (inositol monophosphatase 1)
- CASK (calcium/calmodulin dependent serine protein kinase)
- WASL (WASP like actin nucleation promoting factor)
- HEBP2 (heme binding protein 2)
- EPHB4 (EPH receptor B4)
- SERPINB5 (serpin family B member 5)
- TGFBR2 (transforming growth factor beta receptor 2)
- ASNS (asparagine synthetase (glutamine-hydrolyzing))
- MORF4L2 (mortality factor 4 like 2)
- BAIAP2L1 (BAR/IMD domain containing adaptor protein 2 like 1)
- CHMP2B (charged multivesicular body protein 2B)
- COPZ1 (coat protein complex I subunit zeta 1)
- SPRR3 (small proline rich protein 3)
- GINS1 (GINS complex subunit 1)
- TPD52L2 (TPD52 like 2)
- DAP (death associated protein)
- NAPRT (nicotinate phosphoribosyltransferase)
- XPOT (exportin for tRNA)
- LEMD3 (LEM domain containing 3)
- RAB21 (RAB21, member RAS oncogene family)
- SPR (sepiapterin reductase)
- ZC3H13 (zinc finger CCCH-type containing 13)
- GOT1 (glutamic-oxaloacetic transaminase 1)
- PDAP1 (PDGFA associated protein 1)
- LOC442389
- HMOX1 (heme oxygenase 1)
- MAP4K4 (mitogen-activated protein kinase kinase kinase kinase 4)
- CUL5 (cullin 5)
- ATP11C (ATPase phospholipid transporting 11C (ATP11C blood group))
- GPR132 (G protein-coupled receptor 132)
- PGP (phosphoglycolate phosphatase)
- COPB1 (coat protein complex I subunit beta 1)
- PIP4K2C (phosphatidylinositol-5-phosphate 4-kinase type 2 gamma)

Lower abundance (98):
- CDS1 (CDP-diacylglycerol synthase 1)
- CCDC12 (coiled-coil domain containing 12)
- CDK18 (cyclin dependent kinase 18)
- SPNS1 (SPNS lysolipid transporter 1, lysophospholipid)
- CCDC88A (coiled-coil and HOOK domain protein 88A)
- MTO1 (mitochondrial tRNA translation optimization 1)
- BAD (BCL2 associated agonist of cell death)
- QRICH1 (glutamine rich 1)
- KNG1 (kininogen 1)
- CDK5 (cyclin dependent kinase 5)
- PLEKHM1 (pleckstrin homology and RUN domain containing M1)
- NUP214 (nucleoporin 214)
- SORBS3 (sorbin and SH3 domain containing 3)
- SPAG7 (sperm associated antigen 7)
- PEX14 (peroxisomal biogenesis factor 14)
- COL4A2 (collagen type IV alpha 2 chain)
- SLC16A1 (solute carrier family 16 member 1)
- COQ5 (coenzyme Q5, methyltransferase)
- PRPF38A (pre-mRNA processing factor 38A)
- THRAP3 (thyroid hormone receptor associated protein 3)
- NUP35 (nucleoporin 35)
- SF3B1 (splicing factor 3b subunit 1)
- NUP93 (nucleoporin 93)
- POLR2B (RNA polymerase II subunit B)
- RPUSD3 (RNA pseudouridine synthase D3)
- PPT1 (palmitoyl-protein thioesterase 1)
- IK (IK cytokine)
- SEH1L (SEH1 like nucleoporin)
- NOL7 (nucleolar protein 7)
- TRMT5 (tRNA methyltransferase 5)
- WTAP (WT1 associated protein)
- FILIP1L (filamin A interacting protein 1 like)
- BAG5 (BAG cochaperone 5)
- HEATR1 (HEAT repeat containing 1)
- POFUT2 (protein O-fucosyltransferase 2)
- MFN2 (mitofusin 2)
- DAXX (death domain associated protein)
- CSN3 (casein kappa)
- PDIA5 (protein disulfide isomerase family A member 5)
- NOP56 (NOP56 ribonucleoprotein)
- MFAP1 (microfibril associated protein 1)
- CDK16 (cyclin dependent kinase 16)
- AASTH16
- CTDSPL2 (CTD small phosphatase like 2)
- BAP1 (BRCA1 associated deubiquitinase 1)
- MBD4 (methyl-CpG binding domain 4, DNA glycosylase)
- SDHB (succinate dehydrogenase complex iron sulfur subunit B)
- COL1A1 (collagen type I alpha 1 chain)
- TMUB1 (transmembrane and ubiquitin like domain containing 1)
- PRPF38B (pre-mRNA processing factor 38B)
- SNRPB2 (small nuclear ribonucleoprotein polypeptide B2)
- NELL1 (neural EGFL like 1)
- NUP98 (nucleoporin 98 and 96 precursor)
- ZW10 (zw10 kinetochore protein)
- ESYT1 (extended synaptotagmin 1)
- ZMYM2 (zinc finger MYM-type containing 2)
- ARSB (arylsulfatase B)
- DAAM1 (dishevelled associated activator of morphogenesis 1)
- LOC105373271 (uncharacterized LOC105373271)
- PTPRJ (protein tyrosine phosphatase receptor type J)
- DR1 (down-regulator of transcription 1)
- PABPN1 (poly(A) binding protein nuclear 1)
- PAK1IP1 (PAK1 interacting protein 1)
- STX8 (syntaxin 8)
- SYNPO2 (synaptopodin 2)
- AP2A2 (adaptor related protein complex 2 subunit alpha 2)
- KAT7 (lysine acetyltransferase 7)
- SLTM (SAFB like transcription modulator)
- WDR3 (WD repeat domain 3)
- VPS25 (vacuolar protein sorting 25 homolog)
- RRP1B (ribosomal RNA processing 1B)
- LRRC8D (leucine rich repeat containing 8 VRAC subunit D)
- YLPM1 (YLP motif containing 1)
- SNRPD3 (small nuclear ribonucleoprotein D3 polypeptide)
- TPR (translocated promoter region, nuclear basket protein)
- RBMX2 (RNA binding motif protein X-linked 2)
- KNSTRN (kinetochore localized astrin (SPAG5) binding protein)
- DHX33 (DEAH-box helicase 33)
- KDM1B (lysine demethylase 1B)
- UPF3B (UPF3B regulator of nonsense mediated mRNA decay)
- ERGIC2 (ERGIC and golgi 2)
- ACTL6B (actin like 6B)
- FDXR (ferredoxin reductase)
- INO80B (INO80 complex subunit B)
- EXOSC10 (exosome component 10)
- PWP2 (PWP2 small subunit processome component)
- PLEKHO2 (pleckstrin homology domain containing O2)
- MRPL16 (mitochondrial ribosomal protein L16)
- AAAS (aladin WD repeat nucleoporin)
- NUP62 (nucleoporin 62)
- SSBP1 (single stranded DNA binding protein 1)
- NDUFAF4 (NADH:ubiquinone oxidoreductase complex assembly factor 4)
- SF3B6 (splicing factor 3b subunit 6)
- HNRNPA3 (heterogeneous nuclear ribonucleoprotein A3)
- RAB9A (RAB9A, member RAS oncogene family)
- ETV6 (ETS variant transcription factor 6)
- CRTC1 (CREB regulated transcription coactivator 1)
- CEBPZ (CCAAT enhancer binding protein zeta)

Set: NCI-H1993
cell line derived from Non-Small Cell Lung Carcinoma Metastasis (Cell Model Passports, SIDM00758)
Link: https://cellmodelpassports.sanger.ac.uk/passports/SIDM00758
